Arnt2 (aryl hydrocarbon receptor nuclear translocator 2)
Rattus norvegicus, TransmiR v3, ChIP-seq

Level 1: binding at a predicted promoter (30):
rno-mir-3084a-4, rno-mir-29b-3, rno-mir-9a-3, rno-mir-125b-2, rno-mir-344b-3, rno-mir-421, rno-mir-3084a-2, rno-mir-6321, rno-mir-374, rno-mir-3549, rno-mir-21, rno-mir-346, rno-mir-328b, rno-mir-1949, rno-mir-29c-2, rno-mir-9b-2, rno-mir-9a-1, rno-mir-191b, rno-mir-6324, rno-mir-129-2, rno-mir-6316, rno-mir-99a, rno-mir-702, rno-mir-124-3, rno-mir-3593,
rno-mir-678, rno-let-7c-1, rno-mir-122b, rno-mir-140, rno-mir-9b-3

Level 2: binding at a promoter supported by high-throughput data (12):
- rno-mir-148b
- rno-mir-193a
- rno-mir-301a
- rno-mir-30d
- rno-mir-326
- rno-mir-339
- rno-mir-350-2
- rno-mir-3541
- rno-mir-3542-2
- rno-mir-3558
- rno-mir-365
- rno-mir-423
